# regulation of peptide transport (GO:0090087)

Organism: Caenorhabditis elegans
Source: WormEnrichr library GO Biological Process GeneRIF Predicted zscore
Set type: genes predicted for the term from their co-expression with genes already linked to it

Genes (200):
K05F1.6, toe-4, exc-7, unc-43, plc-1, Y54G2A.26, pac-1, W06H8.6, K09F5.6, daf-4, nhx-4, rpm-1, jip-1, apa-2, dyn-1, unc-36, soc-2, nhr-88, syd-1, vhp-1, fln-2, mnk-1, F43B10.1, gpcp-1, kin-2,
M02E1.1, jnk-1, sup-37, unc-18, rig-3, dlk-1, egl-8, kin-29, K02A6.3, lin-17, ptl-1, sad-1, unc-2, unc-79, nep-11, tmem-184, pde-4, spc-1, unc-14, spv-1, egl-44, zoo-1, grk-1, dnbp-1, clp-4,
unc-10, kin-1, qui-1, lev-10, dgk-5, unc-70, nhr-3, toca-1, T23F2.2, mpz-1, mlk-1, syg-1, unc-33, sem-4, egl-10, dep-1, saeg-1, ptp-3, par-1, kcc-2, T28D6.4, unc-13, T13H5.1, nlr-1, F07C6.4,
jph-1, frm-7, zfp-1, mgl-2, unc-103, acy-3, hif-1, dgk-1, unc-82, jac-1, adm-2, tax-6, pry-1, twk-2, DH11.5, exc-5, B0198.3, magi-1, tom-1, rpy-1, ckr-2, tpa-1, klc-2, pde-6, miz-1,
clip-1, unc-53, zag-1, daf-19, olrn-1, slo-1, sipa-1, bug-1, ncr-1, madd-2, lin-14, nhr-1, gfrl-1, gbb-1, ida-1, W03G11.4, aex-3, bar-1, zfh-2, unc-83, egl-30, max-1, hda-4, pdfr-1, hlb-1,
cfi-1, C26D10.6, F28C1.3, F26F12.3, H10E21.5, unc-64, plx-2, klp-4, F10E7.9, fmil-1, dyc-1, abts-3, ephx-1, kpc-1, atgp-1, sma-9, F32B5.7, H11E01.3, pitp-1, dip-2, syx-2, R04E5.8, frm-3, mig-39, shn-1,
lin-59, T12A7.2, ilcr-1, gid-2, cdh-1, unc-80, ccb-1, wdfy-3, unc-44, nep-21, rbc-1, gpb-1, nrx-1, C24A8.6, unc-7, egl-2, cpna-5, F21D12.3, mig-38, rbf-1, Y64G10A.7, F28E10.1, F33G12.6, unc-16, pkc-1,
mef-2, unc-49, egl-19, rig-6, camt-1, hlh-30, tub-2, gpa-7, nkb-1, unc-73, ZC190.4, ptp-1, Y43F8C.3, bam-2, lgc-39, trk-1, inx-1, cest-26, rgs-6, unc-9, daf-5, unc-51, C34F6.10, lin-2, C11E4.6
